mitotic spindle assembly
Saccharomyces cerevisiae S288C, Gene Ontology annotations

Mitotic bipolar spindle assembly begins with spindle microtubule nucleation from the separated spindle pole body, includes spindle elongation during prometaphase, and is complete when all kinetochores are stably attached the spindle, and the spindle assembly checkpoint is satisfied.

Identifier: GO:0090307
Synonyms: spindle assembly involved in mitosis
Parent terms: is a mitotic spindle organization; is a spindle assembly; part of mitotic sister chromatid segregation
Child terms with annotated genes: mitotic spindle midzone assembly (3); mitotic spindle formation (spindle phase one) (4)
Aspect: biological process
Evidence codes: IBA biological aspect of ancestor; IEA electronic annotation; IGI genetic interaction; IMP mutant phenotype

Genes annotated directly (6):
- CDC28 (cyclin-dependent serine/threonine-protein kinase CDC28): involved in, IGI with CLB5 (has input ASE1) PMID:21558801
- CIN8 (kinesin motor protein CIN8): involved in, IMP PMID:23851487; IMP PMID:9813090; IBA
- KIP1 (Kip1p): involved in, IMP PMID:9813090; IBA
- KIP3 (tubulin-dependent ATPase KIP3): involved in, IMP PMID:23851487; IEA
- STU1 (Stu1p): involved in, IMP PMID:7806575; IBA
- TUB2 (beta-tubulin): involved in, IMP PMID:12181356; IMP PMID:7806575

Further genes annotated to more specific terms (4):
ASE1 CIK1 KAR3 NUD1
